SMAD5 (SMAD family member 5) (part 4 of 4)
Homo sapiens, GTRD 20.06

Method: at least one ChIP-seq meta-cluster of the factor in the promoter, -1000 to +100 bp from the transcription start site

Bound genes, continued:
LSM11, HSPA4, PDE11A, FDPS, TOP3B, ENSG00000206828, ARID4A, ZNF8-DT, ENSG00000230832, RICTOR, FOXL2NB, VTRNA2-1, ENSG00000271784, ENSG00000164053, RFPL4B, ENSG00000259353, ENSG00000279430, TSNAX-DISC1, MRM2, LBHD1, MSRB3, MXD1, SUCO, ENSG00000260608, ENSG00000260795,
ENSG00000231188, LMTK2, UCK2, LDB1, GNA11, PRKAB2, TARS2, GNB1-DT, CIB2, MED22, ADGRL1, RAB11FIP5, NDUFAF5, PPP2R5A, ENSG00000259080, CINP, PRKRA, JAM3, DAP3, ZNF525, ENSG00000263020, FZD4, ASL, XRN1, CHAF1A,
SET, ENSG00000242147, MAPKAPK5-AS1, WDR5, GYS1, TAPT1, CNOT10, LINC01770, MRPL13, PLS1, ASCC1, AC022364.1, CREB3L4, SLC12A4, KYAT3, MRPL45, ETV6, GARIN5A, PYCR2, GOLT1B, SESN1, SUMO2, ALG13, SPATA7, APTX,
PRP4K, NOP14, AC016257.1, PRPF4, PLAT, ABCA3, ZNF227, GNB2, CPSF1, RAD51-AS1, RING1, TPM2, TBC1D9B, SCAMP1, ZMYM1, PLEKHA4, C4orf33, ABHD14B, MED10, IARS2, SCARNA16, PRKD3, IL1RN, KMT2A, ENSG00000132204,
BRWD1, MIR153-1, CDC37L1, LINC00473, DYNC2LI1, KLHL6, FAM174A, SLC2A9, SLC25A35, SEPTIN7P11, E2F4, DARS1-AS1, PWP1, DENR, RUNX3, SBNO1-AS1, PMS2CL, PHPT1, PDHX, ZKSCAN3, FOXRED1, ENSG00000159216, NDST1, ENSG00000253320, NPLOC4,
HMCES, NDUFA11, ODAD1, FRG1-DT, C6orf47, AL356488.2, XYLT2, DCAF10, TAMM41, ENSG00000272741, CLTB, SNORD12C, LINC01399, PIK3CB, PPP1R12B, PDHB, CCDC159, LRP12, HK2, ZNF833P, YTHDC2, DLX1, MSTO1, ANAPC13, ASAH2B,
PMAIP1, RPAP3, WDR4, AIMP2, ZNF619, GPR137, HHEX, MRPL38, LCP1, SAR1B, FBXO36, SNORD12, KBTBD2, ELP3, KLHL32, PANK1, PEX39, AL031848.2, SELENBP1, KRTCAP2, GARS1, AL512625.2, SVIP, MIR3180-5, ZNF567,
ZP3, PHF19, KRABD5, AC051619.8, FAM86HP, CDC20, F2R, ENSG00000226864, CYGB, ENSG00000272195, IGF2R, LSS, TTPAL, GOLIM4, DHX58, RPS6KA5, MIR31HG, TPST1, HLA-B, DENND4C, EDC4, EMC2, DCAF8, ORC5, IL12RB1,
SEC22A, XPO6, PPIB, POMP, TDRKH, KPNA1, PDZD8, PHF12, JAG1, MYL11, AC008750.5, PLEK2, PRKAR2A-AS1, MPZ, PKLR, ATP6V0B, SMC1A, PIK3AP1, BCAN-AS2, LPCAT4, MGAT1, LINC01003, FAM221B, ZBTB5, CCDC92,
ZNF417, RNU6-428P, ENSG00000255339, VAMP8, CFAP20, FKBP5, ZNF254, DUS3L, NAA80, CDYL, SPHK1, DNAJC27-AS1, SLC9A1, PSMB3, TIMCC, GIPC2, SNORD48, PMP22, CDC27, SLC7A5, ZNF862, RNF217-AS1, LINC01629, CCDC86, APIP,
AL034548.1, OSGEPL1-AS1, HSD17B1-AS1, C17orf75, PKN2, ZC3H7B, BLTP3B-DT, CHERP, DYNC2I2, SLC20A1, USP12, CFAP418, PRIM2, WASH3P, AC008608.2, FYCO1, CPAP, PSMC5, PDP2, GTF2IRD2, ZFP30, EZR, UFM1, RANBP1, DTNBP1,
SCARNA17, H2AC20, TXNIP, PAK2, ENSG00000234393, TNFRSF10B, BTBD10, ENSG00000271119, ITGA9-AS1, MIR23A, CDC37L1-DT, FRS3, LDAF1, GPR158, PNPLA8, MAP2K3, GABBR1, NFYC, TADA3, RPF2, ARPC5L, AL161640.1, KPNB1-DT, AC026124.2, RNA5SP155,
TM9SF4, B3GALNT2, GSK3B, PPAT, ATP5F1A, SNHG15, NAA16, EXT1, FBXO48, VPS13B-DT, RBM33-DT, MYL5, CDC23, HSPA5, POGLUT1, MIR301B, GTSE1-DT, ENSG00000255517, WDFY2, AEN, ZNF628, DPY19L3, ENSG00000273269, IKZF4, FAM86C2P,
FNBP1, ZNF845, RAP2B, SCAF1, CEP83, LOC100130357, DYNLRB2, AP003419.3, SORBS1, GDI2, ENSG00000280277, GFOD2, TNRC18, PIK3R4, MYO1D, RANGRF, WDR77, XXYLT1, WDHD1, ZNF816, GPHRB, PAFAH1B2, PDIA3, TMEM192, LIMS1,
ENSG00000230955, ZMYM4, HELZ, ENSG00000254791, ADAT1, RFNG, ERI1, CALCOCO1, MIR3193, CAPRIN1, GDI1, EEA1, ENSG00000258082, ENSG00000272525, NDST2, LINC02008, TRIAP1, STAT3, ELL2, XRN2, ZNF160, GEMIN4, PDCD4, CLASP1, FBXW8,
MAPKAPK5, MADCAM1, LINC02985, CRIP2, GLOD4, RBM45, GLCCI1, CDR2, CHSY1, ENSG00000225981, TRMT1, LIN52, PLEKHA5, SMARCAD1-DT, AFG3L2, ZNF770, TJP1, ZNF100, CNN2, ENSG00000258957, DLGAP5, APOLD1, PHB1, PET117, ZNF22-AS1,
CLDN14, AC100835.1, PELI1, SEPTIN7P13, ZNF252P-AS1, CALM1, AC007405.3, ENSG00000181222, ENSG00000224786, RAB29, YJU2, SEM1, JCHAIN, CEP152, AKAP10, BNIP3L, ZMAT2, ENSG00000172974, GLRX5, ISG20L2, SLC9B2, RFC4, CCDC80, TP53BP1, RNPC3,
NIFK, ATXN7L3, ZNF37BP, NLK, IDH3G, GINS3, ATP2C1, PPP1R13L, ATP5MF, MARK3, PDLIM7, SMG1P3, LRIG2, RELL1, TRMT5, RBM27, ZBTB43, AC073896.4, ZNF93, CSRNP1, ENSG00000263809, PTPRG, CDCA8, SYNCRIP, UBFD1,
DLD, PAIP2, EAPP, LOC122526780, LOC124904634, ZNF780A, HELQ, UBE3C, NR2F6, RPPH1, DCAF13, KIAA1614, GID8, LIPT1, GXYLT1, USP32, FBXL5, SMIM19, TTC41P, FBL, MAP3K4-AS1, SNORA8, RAB11A, RAB11B-AS1, CFDP1,
FAM110A, AC079801.1, DIO2, CCDC61, CRNKL1, KANSL1, ODC1, MOAP1, AC073314.1, RPS21-DT, MRPS11, CMTM6, FBXO21, SMARCD1, ENSG00000272894, NEURL2, UBE2H, PLOD2, CPSF4, ENSG00000272524, SNX24, GCFC2, CTSC, CSGALNACT2-DT, NUPR1,
SFXN1, TMED5, DGKQ, CISH, CYTH1, TIGD2, LINC02577, LINC01128, ATP5F1D, DNAJC24, HEXD, BPGM, PDCD6IPP2, RFK, TULP3, MTPN, ACTN1-DT, ENSG00000253552, LAMTOR4, POMGNT1, SNORA13, TMEM184C, SMC5, THNSL1, CARD8,
DYNC1LI2, ENSG00000267001, HTD2, CEP250, MIA2-AS1, H2BC13, ENSG00000271849, CARS1, RSBN1, ENSG00000148362, SENP8, USP3-AS1, ENSG00000273674, ZBED8, TYW1, NFKBIL1, TRIM21, ARHGEF18, CCDC82, MRPS18C, SPACA6, TMEM109-DT, PRDX5, TLE4, TMEM87A,
NDEL1, ENSG00000240063, ACTR5, KDM4C, ZNF212, CUEDC1, ZNF367, NAA15, FOXN2, KIAA0319L, ENSG00000163602, PGS1, ENSG00000063587, MIR4453HG, SRSF10, AP003119.3, HEXA-AS1, ZNF607, DNAJC21, ENSG00000255508, PISD, CHKB, POLA2, CKS2, SMARCC1,
NAMPT, DGCR2, MRPS30-DT, SUGT1P1, C2orf92, ZNF74, TNFRSF21, YWHAZ, MARCHF5, FOXK2, ENSG00000228801, APC, HDDC3, FAM86C1P, STRN, RNH1, PHKA2, EFCAB14, REXO4, EDARADD, SYT10, TANGO6, DYNLT2B, REV1, NUP210,
LDHA, ENSG00000257355, CRTC1, DBF4B, BECN1, EIF3J-DT, SF3B2, DUSP28, RINT1, TSEN15, MRNIP, SNORA26, TPRXL, KLRG1, ENSG00000271991, ACIN1, LOC105371240, PDIA4, ENSG00000250264, ZNF594, AC112220.2, STIM2, RPL4, AC079305.3, SNRNP70,
LINC02739, RNF115, RASSF7, ZNF548, FYRD1, HSPA8, PEX16, SMC4, LAMTOR5-AS1, ENSG00000233246, CCDC12, CNOT9, SACM1L, LINC01275, JRKL, NEK1, LOC124900637, LOC102724594, RNVU1-6, IPO13, ENSG00000220139, GAB3, ENSG00000249141, AC013394.1, KRIT1,
ENSG00000267321, MASTL, UPF1, AC087280.2, COPB1, ENSG00000246560, MAP2K2, AC084018.1, CEBPZ, ABCF1, VILL, OTUB1, TRAM1, AJUBA, ENSG00000203761, NACC1, GSS, SSR2, TBC1D17, DENND6B, MLF1-DT, GSTO1, DLG2, LOC101927572, ZNF564,
PLA2G4E-AS1, BCAS3, AC245140.2, PTTG1, KATNBL1, LOC105376060, ENSG00000280233, MTFR1, STX3, UBE2G1, EXPH5, NUDT18, RRM2B, GLA, PARP9, ENSG00000169093, RARA, KIF11, HSPD1, TMX3, LINC02506, TRAF3IP2-AS1, LOC124901355, SLC19A1, PPP2CA,
CENPM, CDK1, RNU5A-1, DOCK9, PARP1, AL035427.1, WARS2-AS1, AC134349.1, TARDBP, CMC1, MRRF, ACBD3, PSMA3-AS1, ENSG00000234509, HAUS1, LMAN1, TONSL, PIGB, ENSG00000228327, ST6GALNAC6, AK2, ZNF283, ZNF837, FBXO6, SH2D7,
AL391069.3, BBX, IFRD2, MTND6P22, TRMU, LOC101930100, AVPI1, UBXN2B, TMEM259, HYCC2, RNU1-1, KIFC2, C9orf40, ENSG00000196301, AP000781.1, HSD17B7P2, DAGLB, TIMM23B, RALY, HAUS8, ZNF841, WT1-AS, RANBP3-DT, ENSG00000256861, PDAP1,
AMMECR1, ZNF324, DUSP18, H1-5, EIF2B2, SLC7A11, CLK1, TFG, OXNAD1, H1-4, BRIP1, GRK4, COG4, LRRC37B, CEBPB-AS1, SNORD84, HDAC4-AS1, FIZ1, ENSG00000257800, SLC25A37, VCPKMT, ENSG00000255254, MTRFR, MAT2A, CDNF,
RALA, CIAO2B, GRK5, ENSG00000261459, GOPC, ARL8B, ENTPD6, HPS4, RRP7A, VSIR, TADA2A, IFT74-AS1, ZNF799, DFFB, DDX41, ENSG00000270316, PAXIP1, AC084018.2, CKAP2, TTLL9, PFKL, TTC4, FAM86KP, RPS10, COMMD2,
AKAP11, RN7SL832P, GGNBP2, TMEM87B, FANCG, MMGT1, LRRC28, PRDM10-DT, RP2, IL6ST, ENSG00000255513, ZNF34, PRCC, AL392046.1, STAT6, ENSG00000215464, ENSG00000282682, MMP17, ENSG00000279791, LAMTOR1, FAM135A, NSUN3, ZNF2, MILR1, AQP10,
CPQ, TEPSIN, UBA7, NABP2, KIF1C, CANX, AP000347.2, CPNE8, DNAJA2-DT, GRWD1, SNHG5, PSMA7, MTIF2, RPL22L1, ZNF518B, TICAM1, SCYL1, DPY19L2P3, ENSG00000267022, PXDC1, HTRA2, METTL6, RRM2, LONP2, TTLL12,
CREB3L2, PHF20, EID2B, OTUD1, ANKRD13D, BAP1, AL133551.1, GCC2-AS1, NDUFS1, STAG3L3, CSTB, CBX4, DHFR, PDE7B-AS1, PBX2, NUF2, NPHP1, AL360012.1, MAPK1, SEC22B, SCO1, TSLIG3B, CEP120, AP2B1, ENSG00000256073,
ENSG00000179101, ZNF281, ARHGEF37, AKR1C3, ENSG00000245694, TRIB2, SART3, SMIM10, OSBPL8, ZNF674-AS1, MR1, ENSG00000255872, AC137630.3, SUPT20H, WDR46, ADK, BBS12, ZNF774, SDCBP, RXRB, RDH11, LARP4B-DT, IRF5, ENSG00000273571, ZNF398,
ENSG00000233858, NR1D1, EIF4E2, CEP131, ARHGAP12, UBE2A, FRG1BP, HADHA, AP002433.1, LINC00857, MPP1, ENSG00000259826, L3HYPDH, ATG4B, PRMT5, PARP6, CIC, NUDT16L2P, PCID2, PGBD1, UBXN4, GANC, ENSG00000268744, AFF1, AC005759.1,
SPATS2, FANCM, ENSG00000225864, LRRC42, ENSG00000256632, ENSG00000282840, HNRNPA3, PKM, ASB7, CDKN3, ENSG00000260213, ENSG00000277460, DTX3L, ENSG00000224730, ENSG00000272721, ENSG00000251131, DDA1, LIAS, IKBIP, POC1A, ERF, ZNF668, FXR1, TXNL1, FAAP24,
PFN1, PDCD11, PPP1R7, CUL9, LOC124900339, PCNX4, KAZN, PXN, DHRS1, UBE2S, ENSG00000265401, RNF25, MTA2, ECE2, MATCAP1, SCP2, EPG5, RGS14, CLPX, EPM2AIP1, ENSG00000271853, ENSG00000261717, PXMP2, MBOAT7, CDC34,
TTC23, TMEM14B, ZNF253, AP3D1, INO80B, GCNT1, SPCS3-AS1, CNIH4, AL031665.2, SNORD58A, CCDC192, CCDC163, FUT4, ENSG00000224358, PEX12, CFAP221, CACUL1, ZNF451, GDF9, DOLPP1, PXT1, SETD4, ENSG00000250159, MRFAP1L1, EED,
RPL10A, ENSG00000269110, JPT2, ZNF500, DDX11-AS1, SCARNA13, ZNF821, ENSG00000280040, AGAP3, SLC35A1, HSD17B8, SOCS2-AS1, LOC124900430, ATAD2, WASHC5, ZFPM2, CYB5D1, ASCC3, TWF1, AGPS, ENSG00000233825, ENSG00000268230, LOC101926907, CBX6, LAMA2,
CACNA2D4, ENSG00000233058, TMEM258, NPW, SEH1L, UPP2, COPRS, HERPUD2-AS1, SLC12A2, ZNF446, SHPK, GTF3C1, FNTA, ZNF211, EMC4, CACNB3, ENSG00000279447, TNFRSF10D, ANXA11, CAB39L, DDX1, LOC124904631, POLR3K, AFF4-DT, PIGU,
NDUFA10, FBXO4, ENSG00000178636, ZNF354B, ENSG00000254692, TIGAR, LOC101928622, ZC3HAV1, MT-TQ, PIGK, ZNF224, RPS20P25, TST, SENP1, MROH1, CPNE7, PGLS, ZNF26, TFPI, NUBP1, PYGO2, AC005332.4, ITPKA, ENSG00000283208, PSEN1,
RNU6-2, EPC1, ENTPD1-AS1, MIR4512, ANKRD28, AXDND1, CTDP1, ENSG00000272277, SLC49A3, GPR137C, AC011468.5, ING5, VDAC1, TADA1, HABP4, PSCA, DIS3L2, RN7SL1, TRAPPC9, SEC61A1, PURPL, PML, CMTM4, MAGEC1, IP6K2,
PRR5L, FAM193B, UBAC2, LOC124903852, GMPR2, ZNF329, PPP1R35, POLQ, ETV3, RPL37A, BZW1, ZNF324B, UMAD1, TSC22D1, SLC28A2-AS1, EFL1, AC006974.2, ENSG00000277502, COMMD1, ENSG00000259685, GINS1, POLR3F, PIPOX, PIM3, ZNF624,
PLEKHH3, NACA, ZNF174, RTRAF, DNPH1, SIK2, CCND3, ENSG00000268991, SCARB1, PCGF6, SEPTIN11, DMAC2L, LNP1, LOC100507053, ENSG00000227540, GLG1, TAF1D, LOC102724023, MRPS14, ZNF687-AS1, MCRS1, LINC01816, PPP4R3A, RHOBTB3, BICD1,
RSL24D1, TGFB1, HNRNPUL2-BSCL2, ENSG00000275630, COPS3, ENSG00000264538, SLC38A10, MED6, YPEL3-DT, KAT2A, PDE8A, CRYBG1, APMAP, NAPA, ENSG00000259784, LSM8, FICD, NMD3, ENSG00000272967, FAM8A1, AC005256.1, SECISBP2, AC130343.2, CTCFL, SYNE1,
EPIC1, C1GALT1C1L, MCF2L2, ZCWPW2, ZNF670, ZNF646, LAMTOR3, ENSG00000215067, MIR1302-3, MKRN1, DYDC1, COMTD1, SLC18B1, HCCS-DT, ATP5ME, ZFAT, IFT122, PAF1, LAPTM4A, ENSG00000255270, WDR37, ARNT, AL162231.2, FBLN1, ZCCHC9,
ZNF184, SNORA21, RNA5SP486, COL4A1, NELFB, AATF, ENSG00000269145, BET1, PANX1, DYNC1LI2-DT, FRA10AC1, IREB2, DNAJC5, RHAG, PLGRKT, NELFCD, GAS7, P4HTM, MS4A13, PIGL, HOXC-AS1, HMG20A, ZNF408, HEMK2, USB1,
KIAA1586, ITPR2, B4GALNT1, SLC6A9, CASC2, HSPA1A, TNPO2, ZNF627, ZBTB18, ISLR2, RPL5, AL365436.2, KIAA2012, NARS1, STOML2, LMBRD1, THOC6, PET100, ZNF506, RABEP1, SMTN, FAM47E, ENSG00000227803, MIR3928, ARF4,
WBP2, C20orf96, TGFBR1, LINC02593, DRAP1, NCEH1, SNORA48, DNAI7, CTNS, PDCD6IP, ALG5, KIF2C, RBM18, SOD1, XPO5, UBL7, LOC124900324, COPZ1, ENSG00000267852, NUDT16L1, HMGCL, GALK2, TRAPPC1, MTMR4, UPF2,
SYNJ1, POLR1H, GALNS, MARK2, ZNF570, GTF2IRD1P1, DYNLT3, MTG2, SLC16A6, PCGF2, MTTP, GMEB2, GMFB, CREBL2, BTN2A1, USP7, SRXN1, NPL, RECQL5, EEF1AKMT3, CASC3, RNF13, ATP1A1, DANCR, NFE2L1,
AF129075.2, CDC6, TMCC1, AC005288.1, ZNF487, ENSG00000269476, BASP1-AS1, PGGHG, ENSG00000249157, NUDT1, ZNF138, METTL27, PRELID3A, MPC1, CCDC102B, ENSG00000223725, BCL2L13, COQ6, LACC1, EHD4, EFNA4, HNRNPUL1, FUZ, AC024575.1, WSB1,
ZNF175, MIR4536-1, HM13-AS1, SEC24A, ZW10, ZNF681, MT-CO1, ENSG00000272617, ENSG00000272205, C9orf72, ST3GAL1, UQCC2, CNST, SDHAP4, BIRC6, METTL16, MORN1, NEDD8, NEU3, MRPL55, DHCR24, SCAMP3, BANCR, MTERF1, ANKRD16,
NAA40, BRAP, IFT52, RABGEF1, ARL5A, LINC01638, ENSG00000273106, TMEM260, TMX2, PHAF1, TBPL1, SLC71A1, MED15, APLF, CSKMT, ENSG00000230910, MRPS6, ZNF84-DT, SF1, MRTO4, ENY2, ANAPC15, IP6K1, FMR1-AS1, OSR2,
PDCD2L, CDK11A, FNDC3B, SUPV3L1, KCNAB2, CCDC50, CMPK1, CUX1, ZNF333, CTSH, ENSG00000271040, AC021594.2, ZBTB3, GNAI3, TPT1, FRG1, DESI1, TXLNG, AL354707.1, RBM43, RAB21, ENSG00000255507, SRCAP-AS1, RIPK1, SIAE,
RBM10, XPNPEP2, ENSG00000255292, LOC107986277, MOGS, OPN3, HERPUD2, RGL2, GSAP, DYNLT2, SDF4, ENSG00000249307, COX7B, CRACR2A, GOLGA4, UBA6, CHML, ZNF580, MYO9A, ZNF611, API5, ANKRD49, RNGTT, ENSG00000257512, ENSG00000282836,
DHDDS, HINT1, LRRC8A, CYC1, IFNAR2, LINC02453, NFU1, DSTYK, CCDC142, SLC75A1, N4BP2L2, THAP7-AS1, ECPAS, TIGD4, AL645608.2, NSMCE1, ENSG00000279673, LOC101929270, MBD6, CERS6, C14orf119, ERICH6, HGD, PINX1, NDUFV2-AS1,
SOSTDC1, NIPSNAP3A, PEDS1-UBE2V1, LGALS9, TRIM59-IFT80, FCHO1, DNAJB6, GPR176-DT, SNRPG, PROSER3, SNORA78, RPS6KB2, SLC11A2, ZNF440, RB1, RAB11B, CLHC1, RNF7, LOC105370921, PMS2P4, RNU4ATAC, NCKAP5L, SSRP1, MAT2B, ZBTB41,
SCAP, HSPE1-MOB4, CAPN7, ENSG00000249740, AP3M1, ZNF550, METTL13, ENSG00000224311, ELF2, LINC01271, SYPL1, SCAMP4, HLA-DRA, BOLA3-DT, ZHX1-C8orf76, SLC25A14, BBS10, LINC02579, TUBA4A, R3HCC1, STRADA, LAPTM4B, NFATC4, ENSG00000267268, ENSG00000250222,
SNX4, RFXAP, FBXW9, ARL6IP4, MYO1E, ZNF19, SMG9, AP006621.1, PRECSIT, PLIN3, TRPS1, TEP1, ING1, NPHP3, CLCC1, HEBP2, ENSG00000278914, LOC105376892, ZFAND2A, HMBOX1, ATP6AP2, ERCC1, PTPN14, TTC39A, CCNY,
MIR145, L2HGDH, HINT3, ENSG00000249650, LOC105377134, ICAM3, ENSG00000224897, VCL, AC125494.1, CYB5R1, DDIT4-AS1, ENSG00000279865, CEP192P1, RNU7-1, CES2, LMF1-AS1, LINC02609, PCNX4-DT, MAGEB2, WDR76, KLHL27, NRSN2-AS1, TAFA2, AL138895.1, DIDO1,
RPL7L1, ELMOD3, SUV39H2, UBLCP1, IL4I1, ENSG00000266904, ANAPC7, KISS1R, ENSG00000237436, C1QTNF1-AS1, AC012485.1, CASP8, ENSG00000254829, SLC35F2, COG8, LRP6, NSMCE2, NUP93-DT, PURA, AMMECR1L, DZIP1L, USP25, ZFAND2B, SMIM15, YWHAQ,
ENSG00000246982, RNF8, LINC02043, H3C12, ERVE-5, ENSG00000239969, ATP6V1B2, SQLE, ENSG00000269107, RTN2, LBX2, ZNF737, NT5C, CNBP, RNF146, IRF3, IPO11, PTP4A1, GP6, NMRAL1, MTF2, MAP1LC3B, MPHOSPH8, DGKE, ENO1,
MPI, PRKACB, STRAP, COQ7-DT, PRELID1, AP5Z1, IGF1R, IFITM2, ENSG00000256030, LINC02882, ENSG00000169084, EEF1A1, ZNF17, ENSG00000272104, USP3, PBK, ENSG00000258728, MTA3, THOC3, DAPK1, ZUP1, CAPG, AC007250.1, DCAF7, UFC1,
MIR3661, RAB7A, TRIM58, SPTY2D1, GOLGB1, FZR1, PTK2B, ZBTB20, VCPIP1, NANOS3, SRSF11, NOAZFP, KIFC1, SFXN5, PRR14L, ABCE1, PAX5, ZNF622, EXOC3L2, GLB1L, PDSS1, BROX, WNK4, ENSG00000227634, AC008763.1,
WDR70, H2BC12, ARHGAP22, RAB1A, ACADS, RHOQ, ZMPSTE24, LINC01134, ENSG00000227775, FKBP15, FXR2, APOE, SPATA4, ENSG00000197536, ARHGAP31-AS1, NF2, BAG6, VPS41, DNAI4, ENSG00000258539, ERGIC2, ENSG00000280129, HNRNPA1, EYA3, L3MBTL2,
DNAAF6, FSAF1, ZC3H12A, C21orf91, SEMA4B, PIK3R2, UNC13D, SRP68, WDR36, EIF5B, KATNA1, HEATR6, NDUFAB1, BLTP1, ASB16-AS1, FAM161B, PDCD2, ZNF75D, AIM2, SRSF5, MRPS17, C5orf15, TMEM220-AS1, ENSG00000248275, PRRC2A,
AGPAT1, ENSG00000228265, E2F3, ENSG00000228293, ZNF16, MIR3153, ETAA1, SLC60A2-DT, NBR2, ARHGAP23, SLC25A40, ENSG00000254027, YY1AP1, PPP1R16A, COA5, ENSG00000263627, ENSG00000248668, SRPRB, ANKRD42, RNVU1-15, TPCN1, ZEB1, PSMD2, CRY2, ZSWIM1,
IGHD4-11, SSBP2, SLC60A2, SLC9D1, USP14, AC009086.2, EML6, GNE, ENSG00000257379, GPR157, EIF3F, HACE1, ZNF649, STRIP2, PER1, WDR73, MINDY2-DT, METAP1, RNU6-1, PTCD3, SHB, DNAJC3, AC006116.9, STYK1, DAP,
AC242426.2, LOC124904695, INKA2, PLXNA3, DUS2, ENSG00000255145, CEP72, DDX27, ACSL4, ENSG00000258376, TEX9, TIMM21, COX17, HSF2, CCAR1, C1orf122, RFC2, KDM7A, MORC3, LRRC40, DENND1A, DNAAF19, AC087190.2, ADGRG1, MIF,
ENSG00000279132, AC138207.4, PFKP, DAPP1, MIS18BP1, SNORA73B, AC117383.1, ENSG00000274500, ENDOV, PPP4C, ENSG00000255104, ZNF497, LOC101927609, MIR4734, DNAJC3-DT, ENSG00000224322, XPR1, ZNF431, ENSG00000271361, TPRKB, RPL12, ZNF589, ATP6V1F, PHF1, GTF3C2,
DCUN1D2, SOCS3-DT, LMO7, ELOVL1, ZNF101, RNVU1-14, RAB23, CAMTA1, RAD21-AS1, PAIP1, KANSL2, CCDC87, NBN, KIF23, NOP56, LINC03051, KLF13, CCT6A, ENSG00000244619, LRRC58, RPS6KA1, ENSG00000233902, ARLNC1, RUMY2, TTC38,
AL137009.1, COX7C, MFGE8, AL353708.1, MSL2, SF3B5, TTLL4, DELE1, ORC1, ENSG00000244627, OTUD3, RPL34-DT, MYADM, RPA1, ENSG00000228958, PAGE5, ENSG00000279306, SMG1P5, FAM13B, TAF12, LFNG, PRC1, RBM4, ENSG00000133961, ENSG00000270708,
BCL2L1, LGALS8-AS1, MCM7, TRIM34, ZNF726, PTPRN, PKD1, SIK3, ENSG00000264668, EMC7, PSMB10, NPHP3-ACAD11, GTSF1, SOCS4, ZNF691, ZBED4, NBEAL2, ETV1, SELENOT, CDCA3, STK31, AP2A2, FDXR, PSMA4, CBFB,
SNORA57, CCL3, EGLN3, RN7SL181P, EIF4ENIF1, LOC100996660, ERAL1, ENSG00000272994, STAT2, C11orf65, ENSG00000235159, NCK1-DT, SLC25A17, AP2M1, EIF3G, SMAD9, ZNF280B, PON2, UQCRFS1-DT, OXSR1, ZNF107, STEAP3, BOLA1, FANCI, GAPVD1,
PSMA3, AASDH, RWDD1, ENSG00000139323, RAB3C, ENSG00000239332, CCT2, RAB33B, OGT, GCC1, RALGDS, TBC1D5, PRR14, RABL2A, TIMELESS, ENSG00000225446, AFMID, TUBA3FP, AC025287.2, SH3BGRL2, PPP1R12C, UBN2, HK2-DT, HMGN1, POLR1B,
ATXN2-AS, DPP8, SNORD59A, ZNF584, DIXDC1, AC092119.3, DSCR4, GSTK1, TGDS, OSGEP, EMC6, TTC3, HLA-DMA, RNU5E-1, CIDECP1, PTPA, ATG4C, SNX29, SUCLG2-DT, EMSY-DT, IDH3A, BBC3, GTF2H4, NUP205, ENSG00000205622,
GARRE1, HCFC1R1, LUZP1, SLC30A9, ZNF384, LRRC47, POLR3E, TMOD3, MSRB1, Z93241.1, ATAD5, RRP36, NBPF25P, PMM1, ARPC1B, DIS3L-AS1, CYP20A1, COMT, AC090360.1, DOCK6, SSR4, C1orf50, ENSG00000267552, HBS1L, ENSG00000226933,
MAP2K7, GRB2, MRPL42, BCDIN3D-AS1, ARL8A, PIK3C2A, PRKRIP1, ENSG00000226912, SOX6, PDPK1, MGAT4B, ELOVL5, FAM138D, JAGN1, DDX50, HMSD, ERI3, NBPF1, ENSG00000228340, H4C12, AC211433.2, ALDH3B1, STK25, AL158832.1, ENSG00000277602,
TSTD1, LINC02202, WDR12, TRAPPC12, SNRPB, SIRT6, GMNN, MED31, RBM22, HSF1, GPHRA, MDH2, MIR3181, SAV1, ATF6, RRP1B, RTN4RL2, SUGP2, LINC02987, IQCB1, GALNT12, MAVS, ACADM, DNAJC9-AS1, NKAPD1,
ENSG00000259788, TMEM216, LINC00881, LIMD1, MRPL33, ENSG00000205716, NUTM1, RGS1, JUNB, KANSL3, NIPSNAP2, ENSG00000228175, ENSG00000228015, RNF20, ENSG00000261420, ILF2, RPAP2, TMEM132D-AS1, FCF1, ZNF519, LARP7, ENSG00000228274, COG1, THAP5, ENSG00000269026,
NET1, MIS12, NTPCR, SKA2, LINC01089, ATP5MF-PTCD1, CMTM3, YES1, STX12, CD44, RUNDC1, USP38-DT, GPCPD1, UBE2E1, GARNL3, ZNF784, ZNG1E, SOCS7, CACNB1, RPL17P2, PGAM5, CRLS1, ACAT1, LOC100419928, PPIG,
RAB35, ARL5B, CCDC71L, RPL30, TRAP1, SERINC5, CHD4, TRPC4AP, PAXIP1-DT, TIMM8A, CHROMR, ENSG00000244573, SLC35G2, UHRF2, HBG2, BRD4, SUGT1, Z82244.2, AC126175.2, TNPO1, SNORD46, RARG, SCPEP1, TEFM, ZNF136,
ENSG00000256950, ENSG00000257327, CENPV, MICALL1, NDUFA13, ZNF429, SMARCE1, GSEC, CD164, ABHD11, CCT4, SIVA1, TAX1BP1, NR1D2, MLC1, EXD1, PKP4, LPIN2, ZDHHC6, R3HDM2-DT, STARD10, YBX3, ENSG00000256377, MED25, LINC00494,
TFRC, ENSG00000266929, RNF19B, LIPT2, SEPTIN9, ZMAT5, OGFOD3, AC012150.1, ENSG00000254678, ZNF703, AC116021.1, ST20, MYL12B, ADGRF3, SDR39U1, SLC29A1, ENSG00000261242, ABCF3, HK1, MTRR, BLM, HIGD2B, SARS1, ADCK1, AC254633.1,
SERAC1, CCDC117, ASH2L, H3C9P, CTNND1, PANK4, ZNHIT2, PRXL2B, KEAP1, ENSG00000283143, PCF11, MVK, MKLN1-AS, TGOLN2, SURF6, LIN7C, MAP3K3, NMNAT1, AC053503.5, MTHFD1, MSH3, COX7A2L, LINC02226, ENSG00000283224, FAM32A,
NSL1, LATS2, SLC37A4, BRAF, C2CD2L, BAZ2B, MSL3P1, MEMO1, HLA-DQB1-AS1, RPL39L, ENSG00000273015, FBF1, IMPACT, C2CD3, ENSG00000261884, NOP10, C11orf68, WIZ, PCYOX1L, NUCLEOLIN, NAT10, FRRS1, CSDE1, TCF24, DOT1L,
JKAMP, AGO1, PPP2R5D, PRPF40A, IBA57-DT, IER5, CAPN1-AS1, ENSG00000258457, DLL4, AGBL5, HSPB6, RBM27-POU4F3, VPS37B, TCEA1, TUBB, ENSG00000256028, UBA5, TTC12, LRIG2-DT, AC027644.3, ATXN7L2, SAMM50, MUL1, ENSG00000258465, USPL1,
PITPNA-AS1, PABPN1, ZNF738, CSTF1, ENSG00000261227, JTB-DT, AL662844.4, RALGAPB, HILPDA-AS1, PGRMC2, AC087752.3, GLS, THRB, MOSPD1, CRIP1, ARF3, ENSG00000231294, CHAF1B, BRMS1, CENPX, MAPKAPK3, NR1H2, ENSG00000272888, TOR1A, POLR2K,
BISPR, LTB4R, MINCR, ALG6, CSTPP1, PDCD6, NFE2L2, TRAPPC8, GPR39, ENSG00000277072, ENSG00000253455, RBM39, ENSG00000247735, JSRP1, NKAP, Z99774.1, DPY30, CHCT1, STX6, MIR4754, NMRK1, SCMH1, GGA3, LAGE3, AC068580.1,
WDR41, PPAN, THOP1, DHX32, TAGLN2, HLA-C, SMDT1, MAPK14, SOS2, ZNF70, PSTPIP1, PRKCSH, DCTN6-DT, CLSTN3, MSH5, ALKBH1, PEPD, KATNB1, PCM1, ZFP41, ERCC8, MPDU1-AS1, FBXL17, APOBEC3D, SDCBP2,
AL049796.1, SNHG8, NCBP2, LINC00921, ARSK, ZNF236-DT, TICRR, LINC00910, PSPC1, PRPS2, MAN2A2, KRT19, HSPA1L, ZRANB3, RNF114, GAR1-DT, EEF1D, LCOR, N4BP1, ENSG00000268083, CPEB2-DT, ACOT13, TVP23C, HNRNPF, ENSG00000254067,
CCDC14, EHMT1, STARD6, BAIAP2L1, USP11, EGR1, ASTN2, TGIF1, MRTFB, AC060765.1, IPO5, RNVU1-18, KLHL11, AL157813.1, MESD, GPI, BAG5, AP1B1, SAMD11, ADGRE5, SNORD60, ADIPOR2, CFAP410, LYRM4, DUSP1,
CENPT, ZRANB2-DT, PITX1, ZNF394, PLD6, HERC3, MANBA, MAEA, GALM, AL139412.1, TMEM184A, PGGT1B, TMEM167A, PTH1R, LYAR, JMJD1C, LINC00662, MIR638, CFLAR, KAT14, TUBB2A, NPFFR2, MED4, ALKBH6, STOM,
CPEB2, RNASEK, YIPF7, HEPH, SNORA24, FAM149B1, GMCL1, RPS25, LRRC2, CHD1, NCLN, CCDC13, ERCC6L2, ZSCAN5A-AS1, MOB1B, PEX11B, ARL14EP, MOB3B, PRRT2, ANO10, TTC31, PBX1, NEK2, DUSP3, MYSM1,
UCHL5, MDK, ZNF696, ZNF239, GZF1, CYB561D1, ENSG00000163156, CHST11, RREB1, UVRAG, ENSG00000240535, RNU4-1, CSNK2A2, SLC25A22, BTD, CYP2U1, DHRS3, ZBTB40, LRRC23, EPS15, GPALPP1, IRF7, PRNP, CD46, ENSG00000236021,
E2F8, AKAP8L, SLC35B3, CAMSAP1, PPP3CB-AS1, PTGER3, SLC5A3, C19orf47, SLC6A8, PRMT6, PSMF1, AC074135.1, ENSG00000245322, POLG-DT, PTPRH, UTS2B, ENSG00000253688, TBC1D22A, SLCO2B1, HLA-DQB1, RFX2, LOC127814295, ATXN2L, WDR55, TDP1,
SPPL2B, ZNF512, BPNT2, IGHA1, MECP2, HEXA, LAX1, ENSG00000004866, RBMXL1, WDR74, SIX5, TOP1, ENSG00000274430, CLTC, PUM2, TMED4, LOC100505942, ENSG00000257303, WDR47, WDR33, TOMM7, MRPL51, SNORD118, WDR35, MAGI3,
USP4, SUZ12, LZTR1, ARAF, SLC25A53, ADARB1, ENSG00000228601, GCLM, TOMM5, ACOT11, CCT7, C4orf36, TMEM200B, DYSF, ZNF420, AL109811.4, CENPK, GIPR, AL023881.1, SYT5, SP3, WT1, SHOX2, ENSG00000279579, CIITA,
FLII, GOT2, ENSG00000283577, TERC, ADCY9, SPRTN, GPAT4, SLCO4A1, SEC62, YTHDF1, RNASEK-C17orf49, AC069185.1, FBXO30, TXNDC17, SMCR8, FASTKD2, RNU11, CSRP1, TCF4, PIERCE2, RPL26L1, C5orf34, COXFA4, SNORA73A, MMUT,
CAMK2G, SKA1, KLF3, RGS5, CLK4, ENSG00000273596, SLC38A6, AC098850.2, RCOR2, VAV1, ENSG00000204365, H2AC4, SDHC, ZNF92, MTSS1, KSR1, ELAC2, AP003068.1, TBL3, TLNRD1, KRT10-AS1, PCK1, AC079305.1, MCAM, INAFM1,
CHD8, CRELD1, ZNF547, MEGF9, POFUT3, EDF1, H2BC17, C2CD5, TUBA1C, EIF3B, ENSG00000267475, WAC, BAG2, SLTM, LEMD2, VTI1B, MDGA1, ENSG00000229766, MIGA1, ARHGAP19-SLIT1, MTMR8, SLC25A44, RAB3A, MVP, ENSG00000232104,
ENSG00000258503, RPS6KA4, GYPE, PHYHIP, DLC1, LINC01569, EIF4B, LINC03052, STEAP2-AS1, TRIM44, BTG2, DDX60L, AP003351.1, NADSYN1, TSPAN4, LINC01524, GCSAM, ENSG00000267740, KPNA6, SNHG32, ADAMTS14, POLR1A, MYD88, ENSG00000257319, G2E3,
TSTD2, ARPC2, CYB561D2, CCDC169, SEPTIN7-DT, BRD3, STIM1-AS1, CWF19L2, TRAM2-AS1, MAU2, FBXO38, DPP9, ENSG00000279140, LOC124904048, ST7-OT4, ZNF438, SARS2, VIRMA-DT, SUCLA2-AS1, MTHFS, SRRD, ADD3, SPIRE2, DHRS2, ZNF609,
NFIC, NIPSNAP3B, ENSG00000245059, SOCS2, CCDC93, DDIT4, RPL10, DUSP11, ENSG00000283321, SDC4, TRIQK, RNU6ATAC, TBL2, CLDND1, GLTC1, GSR, OST4, MBL1P, NAA11, CNIH1, LRRC37A5P, RBM20, AC004895.1, SH3YL1, MYCBP2-AS1,
DEPDC1B, MRPL39, NUDT7, TPRN, HECW2-AS1, MT-ND4, RABGAP1L-DT, DNASE1L1, SNU13, RMND5B, EPHX1, TASOR, APAF1, TPP2, ZNF397, TRNP1, ENSG00000269590, NDFIP1, NDUFV2, ENSG00000260285, SEPTIN2, NDUFB4, PRIMPOL, NR1H3, CLUHP3,
ULK4, PPIP5K2, MST1, ENSG00000140650, LPGAT1, KLF10, CA5B, RANBP9, ACY1, CRY1, TMEM39A, NDFIP2-AS1, AL109945.1, QRICH1, AC112907.3, OCRL, RAP1B, APEX1, YIPF1, ANKMY1, HIGD1A, AL731577.2, CITED2, RB1-DT, ANKRD11-AS2,
ZBED8L, LINC02371, SASH3, MATN1-AS1, ZNF226, H2BC9, C5orf24, STRIP1, XPNPEP1, LRRC78P, LNX1, LINC00052, RAC1, USP39, NDUFB9, SERTAD2, CD151, ZNF678, COQ8B, ZNF621, PGAP3, TAB2, BLOC1S2, HDAC8, GTF2A1-AS1,
ATG3, RPL18, NDUFB7, ITM2B, STIL, ACSS2, AL353801.3, PARP3, KANK1, LDLRAP1, DHX34, SELENOW, ENSG00000255400, RNU1-67P, LOC105372430, STMP1, SIN3B, FTH1, THAP9-AS1, ZFPM1, APOC1, MOB4, RPP40, RTL8A, ZNF213,
TMEM169, C1GALT1C1, ENSG00000276089, ENSG00000205794, RNU6-1160P, NUP153, RANGAP1, ATIC, PCDH9, CRB3, NUSAP1, HTT, IFT22, RPL36, BRIX1, MFSD1, CUL2, ENSG00000277142, CBLN3, TIPIN, UXT, TAF1C, LNPK, MPLKIP, ENSG00000237054,
MELK, DBT, ZNF778, NEK11, AC132872.1, SOAT1, CCSER2, DPY19L3-DT, PGK1, TRIP12, ENSG00000255007, KCNN4, PIAS4, DTWD2, ENSG00000279114, SREBF2, AL662797.1, SNHG4, TOB2, RND3, PIK3R1, CEP55, ZZZ3, CCDC150, SOX12,
CEP43, SNIP1, NLGN2, B2M, MIB1, BBS9, LINC03021, ZNF84, APOBR, ENSG00000260565, NUDC, NCKIPSD, PRPF8, DENND3-AS1, CEP76, ENSG00000235790, FSCN1, CA8, MEI1, PYROXD1, SLC30A6-DT, SEC63, ENSG00000248993, PUF60, C2CD2,
CD33, TP53I13, PSRC1, RAB4A-AS1, STX7, CD55, LPXN, SNX7, LINC02734, GTPBP3, TEDC1, ENSG00000226036, AKIRIN1, GDF5, PTBP3, EPHA2, PLEKHM3, BRI3, RARB, WDR11-DT, PDXK, SGO1, BRD10, ENSG00000283590, TSLIG1,
TEN1-CDK3, ZNF850, SAMHD1, PSMC6, C18orf32, SERTAD4, GBA2, KIAA0513, SLC30A6, POLR3A, ENSG00000253133, ENSG00000272410, LRRC4, LINC01215, AP5S1, HSPA9, MTMR3, LOC124907725, ZNF24, RETREG3, ACCS, AC064801.1, MDP1, ELK3, MARS2,
AKAP2, ARRDC3-AS1, SHCBP1, CMBL, ATF1, RRAS2, MIER2, NBPF11, EDEM2, STX16, MYCL-AS1, B4GALT4, SLC4A2, ZNF493, LMAN2, RRP15, MIR3188, FAM3A, ENSG00000258038, GPRC5D-AS1, ZNF45, SIRAL2, UBE2G2, OXA1L-DT, ENSG00000269054,
CCNF, ANP32E, CXCL3, AL110292.1, GLCE, DOCK8, C19orf73, AMACR, CLTA, HMGB3P22, NOTUM, VPS4B, SLX9, TBCCD1, EIF2AK3, ERICH6-AS1
